Organism: Sus scrofa
Source: Gene Ontology annotations
Aspect: biological process
Evidence codes: IBA biological aspect of ancestor

Genes annotated directly (1):
- JMY (junction mediating and regulatory protein, p53 cofactor): involved in, IBA

GO term: 'de novo' actin filament nucleation
The actin nucleation process in which actin monomers combine in the absence of any existing actin filaments; elongation of the actin oligomer formed by nucleation leads to the formation of an unbranched filament.
Identifier: GO:0070060
Parent terms: is a actin nucleation
